Gene list: PMC8507136-12935 2021 2224 MOESM5 ESM.xlsx-CREB1 Upregulated RRHO list-RRHO Concordant Degree CREB1
Species: Homo sapiens
Database: Enrichr library Rummagene transcription factors
Study: PMC8507136
Set type: gene sets mined from supplementary tables of open-access papers
Resource: https://rummagene.com/

Genes (681):
AADAT, ABCA1, ABCG1, ABCG2, ABRACL, ACSL5, ACSM3, ACTN3, ACVR2B, ADAM12, ADAMTS2, ADORA1, AFAP1L1, AGT, AHR, AK4, AK4P3, AK7, AK9, AKAP6, AKNAD1, ALDH1A3, ALKBH8, ALOX5, ALOXE3,
ALX1, AMIGO2, AMY1A, AMY1B, AMY1C, AMY2A, AMY2B, ANG, ANGPTL3, ANGPTL4, ANK2, ANKRD24, ANKRD33B, ANO4, APBA2, APOBEC4, ARHGAP22, ARHGEF6, ASCL5, ATG9B, ATP13A3, ATP1A3, ATP6V1E2, B3GNT3, B3GNT5,
B4GALNT2, B4GALT6, BCAN, BDKRB2, BEAN1, BIRC3, BIVM, BMF, BOC, BRCA1, BSN, BTBD8, BTN2A1, BTN2A2, BTN2A3P, C1QTNF2, C3, C4A, C4B, C4BPA, C4B_2, C5, CA11, CA12, CA13,
CA9, CACNA1H, CACNG8, CAMK2A, CAMK2N2, CAPN5, CAPRIN2, CASP1, CASP4, CASP5, CASS4, CCDC136, CCDC14, CCDC15, CCDC169, CCDC7, CCL26, CCN4, CCP110, CD177, CD22, CD2AP, CD33, CD44, CD47,
CD68, CDCP1, CDH12, CDH13, CDH3, CDK14, CDK19, CDK5R2, CEACAM1, CEACAM21, CEACAM5, CEACAM6, CEACAM7, CECR2, CENPU, CEP57L1, CEP97, CERS4, CFB, CGB1, CGB2, CGB3, CGB5, CGB7, CGB8,
CHD5, CHN1, CHRFAM7A, CHRM1, CHRNA7, CHST11, CIB2, CLDN1, CLDN23, CLGN, CLMN, CNTNAP3, CNTNAP3B, CNTNAP3C, CNTRL, COL27A1, COL6A2, CP, CPA4, CPVL, CREB1, CREB3L1, CREB3L3, CRLF2, CSDC2,
CSGALNACT2, CTSF, CUZD1, CXCL16, CXCR4, CYFIP2, CYP1A1, CYP3A5, CYS1, DAPK2, DCLRE1C, DCST2, DDIT3, DDX60, DENND2C, DEPTOR, DGAT2, DHRS2, DISC1, DISP2, DLG4, DLX3, DMRTA1, DNAAF3, DOCK4,
DPPA2, DRAM1, DRGX, DTX3L, DUSP4, DUSP5, DUSP9, E2F8, EBI3, EDEM3, EEF2KMT, EEPD1, EGLN3, EHF, ELK3, ELOVL3, ELOVL6, ELOVL7, EML6, EN2, ENDOD1, EPHB3, EPOR, ERBB3, ERG,
ERLIN2, ERMP1, ESCO2, ESYT3, ETV1, ETV5, EVA1A, EXT1, EYA4, F2RL1, F3, FAM167B, FAM169A, FAM184A, FAM24A, FAM24B, FAM86B1, FAM86B2, FAXC, FBXO16, FBXO28, FGF13, FMNL2, FMNL3, FOSL1,
FOXN4, FRMD3, FSD1L, FUT8, GABRE, GBP1, GBP2, GBP3, GCNT1, GCNT3, GCOM1, GDF15, GFI1, GJA3, GLI3, GNAZ, GNG4, GPNMB, GPR160, GPR162, GPR19, GPR63, GPRC5A, GPRC5B, GRAMD1C,
GRAP, GRAPL, GRB7, GXYLT1, HAP1, HCAR2, HCAR3, HEBP2, HELB, HELZ, HLA-DOB, HMGA2, HMGN5, HNF4G, HOMER1, HOMER2, HOXA1, HOXA2, HOXA3, HOXA4, HOXD9, HPS3, HRH1, HS6ST3, HSD17B14,
HSD17B6, IER3, IFIH1, IFIT2, IFIT3, IFITM1, IFITM3, IGF2, IGF2BP2, IGFBP3, IKZF2, IL12A, IL24, IL4R, IQCB1, IQCH, ISM1, ITGA2, ITGAD, JAG1, JPH1, KALRN, KATNAL1, KBTBD11, KCND1,
KCNH1, KCNH5, KCNIP4, KCNJ10, KCNS3, KHDRBS3, KIAA1217, KIAA1549L, KLF14, KLHL11, KLHL24, KRT12, KRT15, KRT20, LCN10, LCOR, LETM2, LGALS9, LGALS9B, LGALS9C, LGI3, LHB, LIMA1, LMLN, LNPEP,
LOX, LPCAT2, LRIG3, LRP12, LRRC8B, LRRC8C, LRRCC1, LSAMP, LURAP1L, LYST, MAL2, MALL, MAOA, MAP3K1, MAPK8IP2, MARVELD2, MAST4, MB, MB21D2, MCTP1, MFAP3L, MFSD2A, MLXIPL, MMD, MMP9,
MND1, MNDA, MORC4, MOXD1, MRAP2, MTUS1, MVB12B, MVP, MXI1, MYB, MYBL1, MYO6, MYPN, MYZAP, NAV1, NAV2, NCALD, NCOA7, NDNF, NEDD4, NEURL1B, NEUROG2, NGFR, NHLRC2, NHS,
NIBAN1, NIPAL1, NKX3-1, NLRP6, NMD3, NMI, NPL, NPTXR, NR1D1, NR5A2, OAF, OASL, OBI1, ODAD2, OR1F1, OR1F2P, OSBPL6, OSMR, P2RX6, PADI3, PAG1, PALM2AKAP2, PAQR8, PARP14, PARP9,
PAX9, PCDH1, PCDHB11, PCDHB12, PCDHB16, PCDHB2, PCDHGA11, PCDHGB8P, PCED1B, PCLO, PCSK1, PDGFD, PDGFRL, PELI1, PEX1, PHF6, PHLDB2, PIBF1, PIK3AP1, PIK3R1, PITPNC1, PIWIL4, PKD1L2, PLA1A, PLA2G4C,
PLAG1, PLCE1, PLCG2, PLEK2, PLIN2, PLSCR1, PMAIP1, PMS1, POLR2M, POT1, POU2F1, PPFIA4, PPP2R2C, PPP2R5B, PPWD1, PRIM1, PRKAA1, PRKAA2, PRKCG, PRKCI, PRKG1, PRKG2, PROS1, PRPH, PRRT2,
PRRX2, PRSS16, PRTG, PSD3, PSG1, PSG3, PSG4, PSG6, PSG7, PSG8, PSG9, PSMB8, PSMB9, PTGER2, PTPRH, PXK, PYHIN1, RAB11FIP4, RAB17, RAB31, RAB7B, RAD9B, RADX, RAET1E, RAET1G,
RAET1L, RALGAPA2, RALGPS2, RANBP2, RASD2, RASEF, RASSF6, RBM47, RBPJ, REEP1, REPS2, RFX3, RGS17, RHEBL1, RHOBTB3, RICTOR, RIGI, RIMKLA, RIOK3, RLIM, RMI1, RNASE4, RNF24, ROBO3, RRM2B,
RSF1, RUNX2, RYR2, SAMD12, SAMD9L, SATB2, SBK1, SC5D, SCAMP5, SCIN, SCN4A, SCN8A, SDR16C5, SELPLG, SEMA6D, SEPSECS, SESN3, SH2D3C, SH3BGRL2, SHANK2, SHC2, SHFL, SHOX2, SIGLEC6, SIPA1L2,
SIX1, SLAMF8, SLC16A14, SLC1A1, SLC22A15, SLC22A23, SLC25A21, SLC35A1, SLC38A3, SLC41A2, SLC43A1, SLC4A3, SLC52A3, SLC5A3, SLC6A12, SLC6A15, SLC7A8, SLCO5A1, SLFN5, SLIT2, SMAD9, SMAGP, SMC1B, SMIM18, SMPDL3A,
SMURF2, SNAPC1, SNX10, SNX30, SOBP, SORCS1, SP110, SPEF2, SPINT2, SPOCD1, SPOCK1, SPRY1, SPRY4, SPTBN4, SPTLC2, SRCIN1, SRFBP1, SRRM3, SSBP2, SSTR5, SSX2IP, ST3GAL6, ST6GAL1, STBD1, STC2,
STING1, STON1, STON1-GTF2A1L, STOX1, SUCO, SULF2, SULT4A1, SYCE2, SYNE3, SYT17, SYTL2, SYTL5, TAF1A, TANC2, TAS2R4, TBC1D15, TBC1D2B, TBC1D8B, TC2N, TCHH, TEX19, TGFA, THRB, TIGD4, TLCD3B,
TLE6, TLL2, TLR1, TLR3, TLR4, TLR5, TMEM145, TMEM154, TMEM182, TMEM221, TMEM255B, TMEM61, TMEM86A, TMEM87B, TMOD1, TMOD2, TNFRSF11B, TNFRSF14, TNFRSF21, TNNT1, TP53I11, TPBGL, TRANK1, TRIM2, TRIM34,
TRIML2, TRMT13, TRNP1, TRPC3, TSPAN33, TSPAN5, TSPAN8, TTC39A, TTLL6, TTLL7, TTPA, TUBB2B, TUBB4A, TXNIP, UBE2D1, UBE2W, UGCG, ULBP1, ULBP2, ULBP3, UNC13A, UPF2, UQCRH, UQCRHL, USP27X,
USP51, UST, VGF, VGLL3, VWDE, WASF3, WNT11, XKRX, XYLT1, YBX2, ZBTB10, ZBTB33, ZC2HC1A, ZCCHC7, ZDBF2, ZDHHC23, ZEB1, ZFHX2, ZNF136, ZNF184, ZNF217, ZNF239, ZNF280B, ZNF292, ZNF365,
ZNF395, ZNF429, ZNF449, ZNF566, ZNF711, ZNF878
